Organism: Rattus norvegicus
Source: miEAA, Cellular miRNAome Highly expressed mature

microRNAs (14):
- rno-let-7c-5p
- rno-let-7f-5p
- rno-miR-100-5p
- rno-miR-127-3p
- rno-miR-148a-3p
- rno-miR-191a-5p
- rno-miR-205
- rno-miR-21-5p
- rno-miR-22-3p
- rno-miR-222-3p
- rno-miR-27a-3p
- rno-miR-31a-5p
- rno-miR-92a-3p
- rno-miR-99b-5p

microRNA set: Highly expressed in Eye corneal epithelial cell
